# H3K4me3 SK-N-MC hg19

Organism: Homo sapiens
Source: Enrichr library ENCODE Histone Modifications 2015
Set type: genes marked by a histone modification in a cell type, from ChIP-seq
Resource: http://genome.ucsc.edu/ENCODE/downloads.html

Genes (1414):
AARD, ABCA3, ABCG2, ABHD14A, ABHD14A-ACY1, ABHD17C, ABHD4, ABRACL, ABTB1, ACADM, ACBD5, ACSF2, ACTL6A, ACTR5, ACTRT3, ADAM23, ADAT3, ADCY5, ADD3, ADGRG6, ADGRL1, ADI1, ADNP2, ADRA1D, ADRB2,
AFG1L, AGAP2-AS1, AGBL2, AGBL4, AGPS, AGTR1, AHCYL1, AHCYL2, AHSA1, AIDA, AK7, AKAP9, AKR1B1, ALDH4A1, ALDOC, ALG9, AMDHD1, AMDHD2, AMER2, ANGEL2, ANKEF1, AP2B1, AP4S1, AP5S1, APAF1,
APBB1, APLN, APLP2, AREL1, ARHGAP11A, ARHGAP17, ARHGAP31, ARHGAP45, ARHGEF11, ARHGEF26, ARHGEF39, ARIH2OS, ARL6, ARL6IP4, ARMC5, ARMC8, ARPIN, ARPIN-AP3S2, ARPP19, ARSJ, ART5, ASXL1, ATF4, ATG16L2, ATG4B,
ATG4C, ATG4D, ATOH8, ATOSA, ATP10D, ATP23, ATP6V1A, ATP6V1H, ATRAID, AUTS2, AVL9, B4GALT4, B9D2, BACE2, BAG2, BAK1, BASP1, BBS4, BBX, BCAP29, BCAT2, BCL10, BEND5, BHLHE22, BID,
BIN1, BIRC3, BIVM, BLMH, BNIP3, BOK-AS1, BORA, BORCS7, BORCS7-ASMT, BPTF, BROX, BRSK1, BTAF1, BTBD17, BTG2, BTN2A2, BTN3A1, C17orf107, C1orf216, C1QTNF6, C2CD2L, C5orf24, C6orf120, C6orf89, C8orf48,
C9orf163, CABYR, CACFD1, CACNB4, CALR, CAMK2G, CAMK2N1, CAMK4, CAND2, CAP2, CAPRIN1, CAPS2, CARD8-AS1, CARINH, CAST, CASZ1, CBLL1, CBX3, CBX3P2, CC2D2B, CCDC142, CCDC144BP, CCDC171, CCDC178, CCDC184,
CCDC22, CCDC28A, CCDC38, CCDC39, CCDC85A, CCDC97, CCNG2, CCNI, CCNJ, CCNT1, CCS, CCZ1B, CD274, CD276, CD2AP, CD83, CDC42SE1, CDCA2, CDH1, CDH8, CDK11A, CDK11B, CDK8, CDKN1B, CEBPA,
CENPN, CENPT, CEP104, CEP250, CEP57L1, CEP95, CEP97, CFAP298, CFAP299, CFAP43, CFAP53, CFAP69, CFAP74, CGGBP1, CGRRF1, CHAC2, CHCHD1, CHGB, CHMP4A, CHRM1, CHST13, CHST7, CHSY1, CIBAR1, CIDECP1,
CIRBP-AS1, CIRSR, CKAP5, CLDN6, CLEC2B, CLMP, CLPSL2, CLVS2, CMTR1, CNIH3, CNNM1, CNNM2, CNOT2, CNOT9, CNTFR, CNTNAP2, COL21A1, COL6A4P1, COL7A1, COMMD1, COQ10A, COQ6, CORO1A, CORO7, CORO7-PAM16,
COX4I1, COX7C, CPE, CPOX, CPSF3, CR1L, CRABP2, CRAMP1, CRCP, CREB3L1, CRTC3, CRYZ, CSAD, CSKMT, CTDP1, CTNNB1, CTNND2, CTSL, CUL1, CUL9, CUX1, CUX2, CXCL1, CXCL2, CXCL3,
CYB561D1, CYFIP1, CYP2S1, CYP46A1, CYTOR, DAP3, DAW1, DCAF10, DCAF13, DCAF15, DCAF6, DCLK2, DCPS, DCTD, DCTN6, DDIAS, DDX12P, DDX55, DELE1, DENND10, DENND10P1, DEPDC7, DFFB, DHFR2, DHRS4,
DHRS4L1, DHX9, DIP2A, DLD, DMXL1, DNAH14, DNAI4, DNAI7, DNAJB11, DNAJB6, DNAJC4, DNAJC7, DNM3, DNTTIP1, DOK5, DORIP1, DPY19L2P4, DRC2, DRC5, DRC8, DSP, DTX3L, DUS2, DUS4L, DUSP18,
DUT, DXO, DYNC1I1, DYNC1I2, DYNC1LI1, DYNLRB1, DYNLT1, DYNLT2B, DZIP1L, EBF3, ECHDC2, EDNRA, EED, EEF1AKMT3, EIF1AX, EIF2AK4, EIF2S2, EIF3B, EIF3F, EIF3I, EIF4EBP1, EIF4G3, EIF5A, ELAC1, ELL3,
ELP2, EMC8, EML4, EML5, ENDOV, ENO1, ENOPH1, ENPP2, ENTPD7, ENY2, EP300, EPC2, EPCAM, EPS15, ERBB2, ERBB4, ETFRF1, ETNK2, EVX1, EWSR1, EXO1, EXOSC3, EXOSC4, EXTL2, FAABTP,
FAAP24, FABP5, FAHD1, FAHD2A, FAM111A, FAM117B, FAM174A, FAM174B, FAM185A, FAM234B, FAM47E-STBD1, FAM66C, FAM78A, FAM86C1P, FAM89B, FAM90A1, FAM91A1, FASTKD2, FBXL17, FBXL19, FBXL4, FBXO11, FCF1, FCSK, FEM1A,
FGF2, FIBCD1, FIGN, FKBP10, FKBP2, FLJ35024, FLRT2, FLT3LG, FLVCR1-DT, FOSL1, FOXF2, FOXO4, FRAS1, FRAT2, FTL, FTSJ3, FUZ, FYTTD1, FZD2, GADD45GIP1, GARIN5A, GARS1, GATA4, GBX2, GCAT,
GCH1, GDAP2, GFM1, GIMAP2, GINM1, GLB1L, GLMN, GNG12, GNG5, GOLGA4, GOLM2, GOLPH3, GORAB, GORASP1, GPAA1, GPALPP1, GPAT3, GPATCH1, GPATCH4, GPN1, GPN3, GPR107, GPR3, GPX1, GRB14,
GRHL1, GRM7, GRM8, GRWD1, GSC, GSTK1, GSTM2, GTF2A1, GTF2F2, GTF2H2C, GTF2H2C_2, H1-10, H2AC16, H2AC25, H2BC12, H2BC13, H2BC15, H3C11, H3C13, H3C7, H4C8, HAUS2, HBEGF, HDAC9, HEATR6,
HECW2, HIGD2B, HIVEP1, HLA-L, HMG20A, HMGA1, HMGN4, HNRNPA1L2, HNRNPH3, HOXD1, HOXD9, HPRT1, HPS1, HPS3, HSD17B7P2, HSPBAP1, HTR2A, HTT, HUS1, IAH1, ICAM4, ICAM5, ID1, ID4, IDNK,
IFIT5, IFNLR1, IFT56, IFT70B, IGBP1, IGF2BP2, IGF2BP3, IGFBP3, IGSF21, IL10RA, IL17D, IMMT, IMPACT, INCA1, ING1, INO80D, INTS15, INTS8, IPO7, IQCC, IRF2BP2, IRS1, ISL1, ITCH, ITGA4,
ITGA5, JADE1, JADE2, JAZF1-AS1, JDP2, JMJD8, JOSD1, JPX, JTB, KAT2B, KATNBL1, KBTBD3, KBTBD4, KCNAB2, KCNE3, KCNK5, KCNS2, KCTD10, KDM5B, KDM8, KHDC1, KHDRBS1, KIAA0040, KIAA1586, KIF9,
KIF9-AS1, KIRREL1, KIRREL2, KLF2, KLHDC1, KLHDC4, KLHL18, KLHL23, KLHL35, KLHL7, KNL1, KPNA2, KPNA3, KPTN, LANCL2, LAPTM4A, LAPTM4B, LCLAT1, LCOR, LDB1, LEMD3, LENG8, LETM2, LGALSL, LHFPL1,
LIG3, LINC-PINT, LINC00115, LINC00173, LINC00240, LINC00265, LINC00466, LINC00526, LINC01138, LIPH, LIX1L, LNP1, LNPEP, LOC100129387, LOC100129620, LOC100129662, LOC100130950, LOC100131193, LOC100131320, LOC100131347, LOC100131434, LOC100133091, LOC100133315, LOC100270746, LOC100286793,
LOC100287177, LOC100288846, LOC100288974, LOC100294362, LOC100505678, LOC100505681, LOC100505854, LOC100506233, LOC100506451, LOC100506668, LOC100507173, LOC100507462, LOC100507589, LOC113230, LOC145216, LOC150776, LOC155060, LOC201651, LOC284385, LOC284408, LOC284648, LOC285548, LOC339290, LOC344967, LOC387723,
LOC389458, LOC389791, LOC392232, LOC400027, LOC400236, LOC439994, LOC554206, LOC641518, LOC642846, LOC642852, LOC654433, LOC728024, LOC728723, LOC728752, LOC728819, LOC729234, LOC91149, LOXHD1, LOXL1, LRAT, LRCH3, LRFN2, LRP8, LRR1, LRRC28,
LRRC42, LRRC49, LRRC57, LRRC61, LRRTM1, LTBP1, LTBP3, LYRM2, MAFG-AS1, MANSC1, MAP3K6, MAP3K9, MAP7, MAPK7, MARCHF1, MARCHF3, MARCHF6, MARK3, MAST2, MAST4, MASTL, MATCAP1, MATN2, MATR3, MBD6,
MBTPS2, MCM3AP-AS1, MCOLN2, MCOLN3, MCRIP2, MCRS1, MCTS1, MDGA1, MDH1B, MDK, MED30, MED8, MEGF11, MEIOB, METTL18, METTL24, MFN1, MGC45800, MGME1, MGRN1, MGST2, MIA3, MICAL1, MIEF1, MIER1,
MIOS, MIR1204, MIR1470, MIR17HG, MIR3124, MIR3184, MIR320A, MIR330, MIR3661, MIR3678, MIR3928, MIR3936HG, MIR3939, MIR423, MIR4469, MIR4488, MIR4505, MIR564, MIR762, MIR9-2, MIR92A1, MIR933, MIR99AHG, MIRLET7I, MISO1,
MLLT11, MLST8, MNAT1, MND1, MOGS, MOK, MON2, MPC2, MPLKIP, MPZL1, MRC2, MRFAP1, MRGBP, MRI1, MROH8, MRPL11, MRPL12, MRPL13, MRPL33, MRPL36, MRPL38, MRPL39, MRPL44, MRPL48, MRPL54,
MRPS2, MRPS26, MRPS30, MRPS6, MSANTD2, MTBP, MTRF1L, MTUS1, MUL1, MXI1, MYB, MYLK-AS1, MYNN, MYO18A, MYO19, MZT2A, NAA15, NAGPA, NAV1, NBAS, NBPF3, NCAPD2, NDUFA13, NDUFAF5, NDUFS3,
NDUFV2, NECTIN3, NEDD1, NEIL3, NEK4, NEK8, NEK9, NELFA, NELFCD, NEUROD1, NF1, NFE2L2, NFE2L3, NFKB2, NFYA, NHLRC2, NIPSNAP3A, NLGN4X, NMD3, NMT1, NMU, NNT, NOAZFP, NOCT, NOG,
NOL8, NOTCH2NLA, NPBWR1, NPL, NR1H2, NRG1, NRG4, NSG1, NSL1, NSRP1, NSUN3, NSUN4, NT5C3A, NT5DC1, NTAQ1, NUBP1, NUBP2, NUDT5, NUF2, NUP107, NUP160, OAT, OBSL1, OCEL1, OGDH,
OGFR, OMA1, ORAI3, ORMDL2, OSBPL5, OTUD1, OTUD5, OXSR1, P3H3, PAK1IP1, PAK2, PALM2AKAP2, PANK2, PANX2, PARD3B, PARD6B, PARP14, PART1, PASK, PATJ, PC, PCDHA5, PCDHB1, PCDHB11, PCDHB14,
PCDHB9, PCDHGB7, PCGF1, PCIF1, PCMT1, PDCD6, PDCD6IP, PDE6D, PDE7A, PDE7B, PDE8A, PDIA3, PDIK1L, PEF1, PELO, PEX12, PEX14, PEX6, PEX7, PFDN4, PFKFB2, PGAM1, PGAP1, PGBD2, PGRMC1,
PHF11, PHF8, PHIP, PHKA2, PHRF1, PI4K2A, PIAS3, PIGB, PIGY, PIK3CG, PIP4K2B, PIP4K2C, PIP5K1A, PITPNC1, PKMYT1, PKN3, PLA2G15, PLA2R1, PLAA, PLCL1, PLEKHA2, PLEKHA3, PLEKHG1, PLEKHJ1, PLEKHM1P1,
PLK2, PLOD1, PLOD2, PLOD3, PLPPR1, PLS1, PLSCR3, PLSCR4, PM20D2, PMS2P4, PNP, PNPO, POC1B, POC1B-GALNT4, POGLUT2, POLA1, POLR2J, POLR2M, PON2, POU4F1, PPCS, PPIL6, PPM1B, PPP1R9A, PPP1R9B,
PPP2R3A, PPP2R3C, PPP2R5B, PPP3CA-DT, PPP3R1, PRAME, PRCP, PRDM1, PRDX4, PRKCH, PRMT2IP, PROCR, PRORP, PSMA3-AS1, PSMA7, PSMB2, PSMC5, PSMD3, PSME1, PSME3, PTDSS1, PTGER4, PTGES, PTGES2, PTMA,
PTPN21, PTPN9, PTRHD1, PYGL, QRSL1, RAB13, RAB21, RAB26, RAB27A, RAB34, RAB40C, RABL2A, RABL2B, RAC1, RAD23B, RAET1G, RAET1K, RALGAPA1, RALGPS2, RAMAC, RANGRF, RARA, RASA1, RASA2, RASGRP2,
RASL10B, RBAK, RBAK-RBAKDN, RBBP6, RBBP8, RBKS, RBM18, RBM25, RBM26-AS1, RBM27, RBM43, RBM8A, RCAN1, REXO1, REXO4, RHEB, RIC8B, RIF1, RIOK1, RIPPLY2, RITA1, RMND5A, RNF10, RNF111, RNF138P1,
RNF169, RNF175, RNF185, RNF19B, RNF216, RNF217-AS1, RNF38, RNF5P1, RNF8, RNPS1, RO60, ROPN1L, ROR1, RPAP2, RPL23A, RPL23AP53, RPL23AP82, RPL39L, RPLP1, RPP40, RPPH1, RPRD1A, RPS10, RPS10-NUDT3, RPS12,
RPS8, RPUSD2, RRP7BP, RSPH3, RTN1, RTN4IP1, RUFY1, RYBP, S100A10, SAC3D1, SAMD1, SAMD4A, SAMD9, SASH1, SCAMP4, SCAND3, SCARNA13, SCRN3, SCYL3, SDHAF1, SEC23A, SEC23B, SEC61A2, SEC61B, SEH1L,
SELENOT, SELENOW, SEMA4B, SEMA6D, SEPTIN7P2, SESN1, SETDB2, SGCB, SGF29, SH3BGRL2, SH3BGRL3, SH3BP1, SHBG, SHPRH, SHTN1, SIAH2, SIMC1, SIX1, SLAIN1, SLC12A5, SLC12A7, SLC15A1, SLC16A10, SLC16A12, SLC16A9,
SLC22A4, SLC22A5, SLC25A14, SLC25A36, SLC25A5, SLC2A1, SLC2A13, SLC2A6, SLC30A7, SLC35A1, SLC35A2, SLC35A3, SLC35A5, SLC35E2B, SLC38A6, SLC5A3, SLC5A6, SLC6A6, SLC71A3P, SLC9B1, SLIRP-OT1, SLIT2, SLITRK3, SMC2, SMDT1,
SMG7, SMG8, SMIM13, SMOX, SMTN, SMYD2, SMYD5, SNAI2, SNCAIP, SNHG32, SNHG4, SNORA48, SNORA57, SNORA64, SNORA78, SNORD139, SNORD16, SNORD18A, SNORD27, SNORD29, SNORD50B, SNORD54, SNORD58A, SNORD58B, SNORD61,
SNORD68, SNRNP27, SNRPD3, SNTB1, SNW1, SNX15, SNX17, SNX25, SNX5, SOBP, SORT1, SP3, SPART-AS1, SPATA17, SPATA2, SPATA7, SPEN-AS1, SPINT2, SPR, SRP14, SRP54, SRRM2, SS18L1, SSB, SSH2,
ST6GAL1, ST6GALNAC3, ST7-OT4, STAG1, STAG3L4, STARD5, STEAP1, STK16, STK17A, STK35, STON1, STPG2, STRIP2, STUB1, STX3, STX7, STXBP2, SUGT1P1, SUMO1, SURF2, SUZ12P1, SV2B, SVEP1, SVIL, SWSAP1,
SYCP2L, SYPL2, SYS1-DBNDD2, SZT2, TAB1, TACO1, TADA3, TAF1A, TAF2, TAF5, TAF6, TAF9, TAFAZZIN, TATDN3, TBC1D14, TBC1D32, TBCD, TBCE, TBCK, TBXAS1, TCF12, TEDC1, TEFM, TEKT4P2, TELO2,
TEN1, TEN1-CDK3, TERF1, TET1, TFAP2B, TFB2M, TFIP11, TFPT, TGFA, TGIF2-RAB5IF, TGOLN2, THAP3, THAP4, THOC6, THUMPD2, TIFA, TIGD7, TIMM17B, TINF2, TLCD4-RWDD3, TLE1, TLE2, TLK2, TM9SF1, TM9SF2,
TMED8, TMEM11, TMEM131, TMEM14C, TMEM151A, TMEM164, TMEM179B, TMEM185B, TMEM198B, TMEM201, TMEM219, TMEM220, TMEM229A, TMEM230, TMEM234, TMEM253, TMEM272, TMEM42, TMEM63A, TMEM64, TMEM91, TMTC2, TMUB2, TNFAIP3, TNRC18,
TOM1L2, TOP2B, TOPORS, TOR1AIP1, TOR1B, TP53BP1, TP53INP1, TPD52, TPD52L1, TPGS1, TPGS2, TPM2, TPP2, TPST1, TRADD, TRAF3IP2-AS1, TRAPPC11, TRAPPC13, TRHDE, TRIM14, TRIM38, TRIM6-TRIM34, TSG101, TSPO, TTC21A,
TTC31, TTC32, TTC38, TTC9C, TTK, TTPAL, TTYH2, TUBA8, TUBB4B, TVP23B, TWF1, TYW1, TYW1B, TYW5, UBAC2, UBE2B, UBE2C, UBE2E1, UBE2G2, UBE2I, UBE2Q2, UBE2V2, UBE3B, UBL5, UBN1,
UBQLN1, UBR5, UBXN8, UGT3A2, UHRF2, ULBP1, ULBP2, ULK1, UNK, UPP1, UQCRFS1, UQCRH, USE1, USP16, VDAC1, VDAC3, VIM, VLDLR, VPS13B, VPS37C, VPS50, VPS51, VRK1, VRK2, VTI1B,
WASH2P, WBP1, WBP4, WDR26, WDR27, WDR70, WFDC3, WNK4, WNT5A, XKR4, XKR8, XYLB, YAE1, YIPF6, YJU2, YWHAH-AS1, YY1AP1, ZBTB10, ZBTB44, ZC3H6, ZCCHC14, ZCCHC7, ZEB2-AS1, ZFAND3, ZFAS1,
ZFHX4, ZFP37, ZFP64, ZFTRAF1, ZKSCAN1, ZKSCAN5, ZKSCAN8, ZMAT3, ZMYM1, ZMYM4, ZMYND10, ZMYND11, ZNF133, ZNF141, ZNF155, ZNF2, ZNF205, ZNF211, ZNF221, ZNF226, ZNF23, ZNF264, ZNF285, ZNF286A, ZNF286B,
ZNF302, ZNF322, ZNF326, ZNF335, ZNF346, ZNF347, ZNF354B, ZNF354C, ZNF365, ZNF382, ZNF391, ZNF417, ZNF428, ZNF432, ZNF433, ZNF440, ZNF446, ZNF460, ZNF503, ZNF525, ZNF529, ZNF546, ZNF551, ZNF555, ZNF557,
ZNF568, ZNF586, ZNF587, ZNF595, ZNF614, ZNF620, ZNF641, ZNF646, ZNF652, ZNF658, ZNF664, ZNF664-FAM101A, ZNF688, ZNF696, ZNF701, ZNF711, ZNF718, ZNF75A, ZNF780A, ZNF787, ZNF792, ZNF804A, ZNF81, ZNF813, ZNF814, ZNF815P,
ZNF84, ZNF846, ZNF850, ZNFX1, ZNG1B, ZNRF2, ZNRF2P1, ZNRF2P2, ZRSR2, ZSCAN22, ZSCAN25, ZXDA, ZXDB
